# Gluten intolerance

Organism: Homo sapiens
Source: Human Phenotype Ontology gene annotations

A detrimental reaction to the presence of gluten in food, which may include abdominal pain, fatigue, headaches and paresthesia, or celiac disease.

Genes with this phenotype in their diseases (1):
- SRCAP (Snf2 related CREBBP activator protein): Floating-Harbor syndrome (ORPHA:2044, very rare)

Identifier: HP:0012538
Synonyms: Gluten sensitivity
Parent terms: is a Intolerance to protein
